Long non-coding RNAs (part 2 of 3)
Homo sapiens, HGNC gene groups

Long non-coding RNAs are defined as any genes that produce transcripts of over 200 nucleotides in length which do not appear to be translated. Wherever possible, the HGNC names these genes based on a key function or characteristic of the encoded RNA. Where no other information is available at the time of naming, we assign a systematic nomenclature as shown in the gene subgroups below. References: PMID:32090359, PMID:35880706.

Identifier: HGNC group 788
Parent terms: subgroup of Non-coding RNAs
Child terms with annotated genes: MicroRNA non-coding host genes (MIR#HG) (101); Small nucleolar RNA non-coding host genes (SNHG) (37); Long intergenic non-protein coding RNAs (LINC) (2379); Antisense RNAs (2698); Overlapping transcripts (25); Intronic transcripts (136); Divergent transcripts (701); Long non-coding RNAs with non-systematic symbols (529); Long non-coding RNAs with FAM root symbol (FAM) (101)

Long intergenic non-protein coding RNAs (LINC), continued:
LINC02796, LINC02798, LINC02799, LINC02800, LINC02801, LINC02802, LINC02803, LINC02805, LINC02806, LINC02808, LINC02809, LINC02810, LINC02811, LINC02812, LINC02813, LINC02814, LINC02816, LINC02817, LINC02818, LINC02819, LINC02820, LINC02821, LINC02822, LINC02823, LINC02824,
LINC02825, LINC02826, LINC02827, LINC02828, LINC02829, LINC02830, LINC02831, LINC02832, LINC02833, LINC02834, LINC02835, LINC02836, LINC02837, LINC02838, LINC02839, LINC02840, LINC02841, LINC02842, LINC02843, LINC02844, LINC02845, LINC02846, LINC02847, LINC02848, LINC02849,
LINC02850, LINC02852, LINC02853, LINC02854, LINC02855, LINC02856, LINC02857, LINC02858, LINC02859, LINC02860, LINC02862, LINC02863, LINC02864, LINC02865, LINC02866, LINC02868, LINC02869, LINC02870, LINC02871, LINC02872, LINC02873, LINC02874, LINC02875, LINC02877, LINC02878,
LINC02879, LINC02880, LINC02881, LINC02882, LINC02883, LINC02884, LINC02885, LINC02886, LINC02887, LINC02888, LINC02889, LINC02890, LINC02891, LINC02893, LINC02894, LINC02895, LINC02896, LINC02897, LINC02898, LINC02899, LINC02900, LINC02901, LINC02902, LINC02903, LINC02905,
LINC02906, LINC02907, LINC02908, LINC02909, LINC02911, LINC02912, LINC02913, LINC02914, LINC02915, LINC02916, LINC02917, LINC02918, LINC02919, LINC02920, LINC02922, LINC02923, LINC02924, LINC02925, LINC02926, LINC02927, LINC02928, LINC02929, LINC02930, LINC02931, LINC02932,
LINC02933, LINC02934, LINC02935, LINC02936, LINC02937, LINC02938, LINC02939, LINC02940, LINC02941, LINC02942, LINC02943, LINC02944, LINC02945, LINC02946, LINC02947, LINC02948, LINC02949, LINC02950, LINC02951, LINC02952, LINC02953, LINC02954, LINC02955, LINC02956, LINC02957,
LINC02958, LINC02959, LINC02960, LINC02961, LINC02963, LINC02964, LINC02965, LINC02966, LINC02967, LINC02968, LINC02970, LINC02971, LINC02972, LINC02973, LINC02974, LINC02975, LINC02976, LINC02977, LINC02978, LINC02979, LINC02980, LINC02981, LINC02982, LINC02983, LINC02984,
LINC02985, LINC02986, LINC02987, LINC02988, LINC02989, LINC02991, LINC02992, LINC02993, LINC02994, LINC02995, LINC02996, LINC02997, LINC02998, LINC02999, LINC03000, LINC03001, LINC03002, LINC03003, LINC03004, LINC03005, LINC03006, LINC03007, LINC03008, LINC03009, LINC03010,
LINC03011, LINC03012, LINC03013, LINC03014, LINC03015, LINC03016, LINC03017, LINC03018, LINC03019, LINC03020, LINC03021, LINC03022, LINC03023, LINC03024, LINC03025, LINC03026, LINC03027, LINC03028, LINC03029, LINC03030, LINC03031, LINC03032, LINC03033, LINC03034, LINC03035,
LINC03036, LINC03037, LINC03039, LINC03040, LINC03041, LINC03042, LINC03043, LINC03044, LINC03046, LINC03047, LINC03048, LINC03050, LINC03051, LINC03052, LINC03053, LINC03054, LINC03055, LINC03056, LINC03057, LINC03058, LINC03059, LINC03060, LINC03062, LINC03064, LINC03065,
LINC03066, LINC03067, LINC03068, LINC03070, LINC03071, LINC03072, LINC03073, LINC03074, LINC03075, LINC03076, LINC03077, LINC03078, LINC03079, LINC03080, LINC03082, LINC03083, LINC03084, LINC03085, LINC03086, LINC03088, LINC03089, LINC03090, LINC03091, LINC03092, LINC03093,
LINC03094, LINC03095, LINC03096, LINC03097, LINC03098, LINC03099, LINC03100, LINC03101, LINC03102, LINC03103, LINC03104, LINC03105, LINC03106, LINC03107, LINC03108, LINC03109, LINC03110, LINC03111, LINC03112, LINC03113, LINC03114, LINC03116, LINC03117, LINC03121, LINC03122,
LINC03123, LINC03124, LINC03125, LINC03126, LINC03129, LINC03130, LINC03131, LINC03133, LINC03134, LINC03135, LINC03136, LINC03137, LINC03138, LINC03139, LINC03140, LINC03141, LINC03142, LINC03143, LINC03144, LINC03145, LINC03146, LINC03147, LINC03148, LINC03149, LINC03150,
LINC03151, LINC03152, LINC03153, LINC03154, LINC03155, LINC03156, LINC03157, LINC03158, LINC03159, LINC03160, LINC03161, LINC03162, LINC03163, LINC03164, LINC03165, LINC03166, LINC03167, LINC03168, LINC03169, LINC03170, LINC03171, LINC03172, LINC03173, LINC03174, LINC03175,
LINC03176, LINC03177, LINC03178, LINC03179, LINC03180, LINC03181, LINC03182, LINC03183, LINC03184, LINC03185, LINC03187, LINC03188, LINC03189, LINC03190, LINC03191, LINC03193, LINC03194, LINC03195, LINC03196, LINC03197, LINC03198, LINC03199, LINC03200, LINC03201, LINC03202,
LINC03203, LINC03204, LINC03205, LINC03206, LINC03207, LINC03208, LINC03209, LINC03210, LINC03211, LINC03212, LINC03213, LINC03214, LINC03215, LINC03216, LINC03217, LINC03218, LINC03219, LINC03220, LINC03221, LINC03222, LINC03223, LINC03224, LINC03225, LINC03226, LINC03227,
LINC03228, ROSSALIND, SAILR, TEDAR

Antisense RNAs (2698):
A1BG-AS1, A2M-AS1, A2ML1-AS1, A2ML1-AS2, AADACL2-AS1, AASDHPPT-AS1, ABCA9-AS1, ABCC5-AS1, ABHD15-AS1, ABHD16A-AS1, ABHD16B-AS1, ABR-AS1, AC002480.2, AC010275.1, ACBD3-AS1, ACER3-AS1, ACOXL-AS1, ACSL3-AS1, ACSL6-AS1, ACSL6-AS2, ACSS3-AS1, ACTA2-AS1, ACTL6A-AS1, ACTN3-AS1, ACTN4-AS1,
ACTR3-AS1, ACVR2B-AS1, ADAD1-AS1, ADAD2-AS1, ADAM7-AS1, ADAM7-AS2, ADAMTS10-AS1, ADAMTS16-AS1, ADAMTS17-AS1, ADAMTS19-AS1, ADAMTS3-AS1, ADAMTS3-AS2, ADAMTS3-AS3, ADAMTS9-AS1, ADAMTS9-AS2, ADAMTSL4-AS1, ADAMTSL4-AS2, ADARB2-AS1, ADCY2-AS1, ADCY2-AS2, ADD2-AS1, ADD3-AS1, ADGRA1-AS1, ADGRD1-AS1, ADGRD1-AS2,
ADGRF5-AS1, ADGRL1-AS1, ADGRL3-AS1, ADGRL3-AS2, ADGRL3-AS3, ADGRV1-AS1, ADIPOQ-AS1, ADIRF-AS1, ADK-AS1, ADNP-AS1, ADORA1-AS1, ADORA1-AS2, ADORA2A-AS1, ADPGK-AS1, ADPRH-AS1, AFAP1-AS1, AFAP1-AS2, AFF1-AS1, AGAP2-AS1, AGBL1-AS1, AGBL4-AS1, AGBL5-AS1, AGXT2-AS1, AK2-AS1, AK5-AS1,
AKAIN1-AS1, AKAP13-AS1, ALDH1A2-AS1, ALDH1A3-AS1, ALDH1L1-AS1, ALDH1L1-AS2, ALDOC-AS1, ALG13-AS1, ALKBH3-AS1, ALPK2-AS1, AMN1-AS1, AMPD2-AS1, ANAPC4-AS1, ANK2-AS1, ANK2-AS2, ANKH-AS1, ANKRD17-AS1, ANKRD27-AS1, ANKRD33B-AS1, ANKRD34C-AS1, ANKRD44-AS1, ANKRD55-AS1, ANKRD6-AS1, ANKRD65-AS1, ANO1-AS1,
ANO3-AS1, ANXA10-AS1, ANXA2R-AS1, AOPEP-AS1, AP1G2-AS1, AP4B1-AS1, APBB2-AS1, APC2-AS1, APOA1-AS, APOBEC3B-AS1, AQP4-AS1, AQP5-AS1, ARAP1-AS1, ARAP1-AS2, ARAP2-AS1, ARB2A-AS1, ARB2A-AS2, ARF4-AS1, ARHGAP15-AS1, ARHGAP24-AS1, ARHGAP26-AS1, ARHGAP28-AS1, ARHGAP29-AS1, ARHGAP31-AS1, ARHGAP42-AS1,
ARHGAP44-AS1, ARHGAP5-AS1, ARHGEF17-AS1, ARHGEF18-AS1, ARHGEF2-AS1, ARHGEF2-AS2, ARHGEF25-AS1, ARHGEF26-AS1, ARHGEF28-AS1, ARHGEF28-AS2, ARHGEF28-AS3, ARHGEF3-AS1, ARHGEF35-AS1, ARHGEF4-AS1, ARHGEF7-AS1, ARHGEF7-AS2, ARID1B-AS1, ARMC2-AS1, ARMCX3-AS1, ARNT2-AS1, ARNT2-AS2, ARNT2-AS3, ARPP21-AS1, ARRDC1-AS1, ARRDC3-AS1,
ARSD-AS1, ASAH1-AS1, ASB15-AS1, ASB16-AS1, ASB6-AS1, ASH1L-AS1, ASIC2-AS1, ASIC2-AS2, ASIC2-AS3, ASIC4-AS1, ASMTL-AS1, ASTN2-AS1, ATF1-AS1, ATF7-AS1, ATG10-AS1, ATG12-AS1, ATG4C-AS1, ATOX1-AS1, ATP11A-AS1, ATP13A4-AS1, ATP13A5-AS1, ATP1A1-AS1, ATP1B3-AS1, ATP2A1-AS1, ATP2B1-AS1,
ATP2C2-AS1, ATP5IF1-AS1, ATP6V0E2-AS1, ATP6V1B1-AS1, ATP8B1-AS1, ATP9B-AS1, ATXN1-AS1, ATXN2-AS, ATXN7L3-AS1, AZIN1-AS2, B3GALT1-AS1, B3GALT5-AS1, B4GALT1-AS1, B4GALT4-AS1, BAALC-AS1, BAALC-AS2, BABAM2-AS1, BABAM2-AS2, BACE1-AS, BACH1-AS1, BAG5-AS1, BANK1-AS1, BASP1-AS1, BAZ1A-AS1, BAZ2B-AS1,
BBOX1-AS1, BCAN-AS1, BCAN-AS2, BCAR3-AS1, BCAS1-AS1, BCAS3-AS1, BCAT1-AS1, BCDIN3D-AS1, BCL10-AS1, BCL11B-AS1, BCL2L1-AS1, BCL6-AS1, BDKRB1-AS1, BDNF-AS, BEAN1-AS1, BEGAIN-AS1, BEND4-AS1, BET1-AS1, BFSP2-AS1, BHLHE22-AS1, BHLHE40-AS1, BICD1-AS1, BICRA-AS1, BICRA-AS2, BIRC6-AS1,
BIRC6-AS2, BLK-AS1, BMAL2-AS1, BMF-AS1, BMP2K-AS1, BMP7-AS1, BMP8B-AS1, BNC1-AS1, BNC2-AS1, BOK-AS1, BRPF3-AS1, BRSK1-AS1, BRWD1-AS1, BSG-AS1, BSN-AS1, BST1-AS1, BTBD3-AS1, BTBD9-AS1, BTG3-AS1, BZW1-AS1, C10orf67-AS1, C10orf71-AS1, C10orf95-AS1, C12orf42-AS1, C12orf75-AS1,
C16orf46-AS1, C1orf167-AS1, C1QTNF1-AS1, C1QTNF7-AS1, C1QTNF9-AS1, C1RL-AS1, C2-AS1, C2CD4D-AS1, C2CD5-AS1, C2orf74-AS1, C4A-AS1, C4B-AS1, C5orf34-AS1, C6orf47-AS1, C8orf34-AS1, CA3-AS1, CABYR-AS1, CACNA1B-AS1, CACNA1B-AS2, CACNA1C-AS3, CACNA1C-AS4, CACNA1G-AS1, CACNA2D1-AS1, CACNA2D3-AS1, CACNB1-AS1,
CACNB2-AS1, CACNB2-AS2, CACTIN-AS1, CADM1-AS1, CADM2-AS1, CADM2-AS2, CADM3-AS1, CALCRL-AS1, CALHM2-AS1, CALHM6-AS1, CALML3-AS1, CAMK2D-AS1, CAMK2G-AS1, CAMTA1-AS1, CAMTA1-AS2, CAMTA1-AS3, CAMTA2-AS1, CAPN1-AS1, CAPN15-AS1, CAPN9-AS1, CAPS2-AS1, CARD11-AS1, CARD8-AS1, CARNMT1-AS1, CARS1-AS1,
CASK-AS1, CASZ1-AS1, CATIP-AS1, CATIP-AS2, CAVIN2-AS1, CBLL1-AS1, CBR1-AS1, CBR3-AS1, CBX7-AS1, CCBE1-AS1, CCDC110-AS1, CCDC13-AS1, CCDC13-AS2, CCDC144NL-AS1, CCDC146-AS1, CCDC148-AS1, CCDC149-AS1, CCDC18-AS1, CCDC183-AS1, CCDC192-AS1, CCDC28A-AS1, CCDC33-AS1, CCDC39-AS1, CCDC54-AS1, CCDC86-AS1,
CCDC90B-AS1, CCL3-AS1, CCL5-AS1, CCM2L-AS1, CCN2-AS1, CCND2-AS1, CCNG2-AS1, CCNH-AS1, CCNI-AS1, CCNI-AS2, CCNT2-AS1, CCNY-AS1, CCSER1-AS1, CCT5-AS1, CD101-AS1, CD109-AS1, CD200R1L-AS1, CD27-AS1, CD300LD-AS1, CD38-AS1, CD44-AS1, CD63-AS1, CD81-AS1, CD82-AS1, CD84-AS1,
CDC42-AS1, CDC42BPB-AS1, CDC42EP3-AS1, CDH10-AS2, CDH12-AS1, CDH12-AS2, CDH12-AS3, CDH12-AS4, CDH12-AS5, CDH13-AS1, CDH13-AS2, CDH18-AS1, CDH18-AS2, CDH18-AS3, CDH2-AS1, CDH23-AS1, CDH3-AS1, CDH4-AS1, CDH4-AS2, CDH8-AS1, CDK20-AS1, CDK5R2-AS1, CDK6-AS1, CDKN1A-AS1, CDKN2A-AS1,
CDKN2B-AS1, CDS1-AS1, CDYL-AS1, CEACAM16-AS1, CEBPB-AS1, CELF2-AS1, CELF2-AS2, CELF2-AS3, CELF2-AS4, CELF6-AS1, CENATAC-AS1, CENPN-AS1, CEP135-AS1, CEP152-AS1, CEP250-AS1, CEP63-AS1, CERS2-AS1, CERS3-AS1, CERS6-AS1, CETN3-AS1, CFAP20-AS1, CFAP20DC-AS1, CFAP299-AS1, CFAP418-AS1, CFAP44-AS1,
CFAP61-AS1, CFAP65-AS1, CFAP97D1-AS1, CFLAR-AS1, CFTR-AS1, CFTR-AS2, CHD4-AS1, CHL1-AS1, CHL1-AS2, CHLSN-AS1, CHMP1B-AS1, CHMP3-AS1, CHN2-AS1, CHODL-AS2, CHRM1-AS1, CHRM3-AS1, CHRM3-AS2, CHSY3-AS1, CIRBP-AS1, CKMT2-AS1, CLASP1-AS1, CLCA4-AS1, CLCN7-AS1, CLDN10-AS1, CLDND1-AS1,
CLEC12A-AS1, CLIP1-AS1, CLK3-AS1, CLLU1-AS1, CLN8-AS1, CLNK-AS1, CLNK-AS2, CLNK-AS3, CLOCK-AS1, CLSPN-AS1, CLSTN2-AS1, CLVS1-AS1, CLYBL-AS1, CLYBL-AS2, CLYBL-AS3, CMKLR2-AS, CMTM2-AS1, CMYA5-AS1, CNDP1-AS1, CNGB3-AS1, CNIH3-AS1, CNIH3-AS2, CNOT10-AS1, CNPY2-AS1, CNTFR-AS1,
CNTN4-AS1, CNTN4-AS2, CNTNAP1-AS1, CNTNAP2-AS1, COA6-AS1, COCH-AS1, COL15A1-AS1, COL18A1-AS1, COL18A1-AS2, COL1A2-AS1, COL23A1-AS1, COL25A1-AS1, COL25A1-AS2, COL4A2-AS1, COL4A2-AS2, COL5A1-AS1, COMMD10-AS1, COMMD10-AS2, CORIN-AS1, CORO1A-AS1, COTL1-AS1, COXFA4L3-AS1, CPB2-AS1, CPEB1-AS1, CPLANE1-AS1,
CPLX1-AS1, CPNE8-AS1, CPVL-AS1, CPVL-AS2, CPXM2-AS1, CR1-AS1, CRACD-AS1, CRADD-AS1, CREB3L2-AS1, CRK-AS1, CRPPA-AS1, CRTC3-AS1, CRYGN-AS1, CSAD-AS1, CSGALNACT1-AS1, CSMD2-AS1, CSNK1G2-AS1, CSNK1G3-AS1, CSRP1-AS1, CSRP3-AS1, CTBP1-AS, CTDSP2-AS1, CTIF-AS1, CTNNA1-AS1, CTNNA2-AS1,
CTNNA3-AS1, CTNNBIP1-AS1, CTNND2-AS1, CTNS-AS1, CTXN2-AS1, CTXN3-AS1, CUEDC1-AS1, CUL9-AS1, CWC27-AS1, CXCL13-AS1, CXCL3-AS1, CXXC4-AS1, CXXC5-AS1, CYLD-AS1, CYLD-AS2, CYMP-AS1, CYP17A1-AS1, CYP1B1-AS1, CYP2U1-AS1, CYP3A4-AS1, CYP4A22-AS1, CYP51A1-AS1, CYRIB-AS1, CYYR1-AS1, DAAM2-AS1,
DAB1-AS1, DACT3-AS1, DAOA-AS1, DAPP1-AS1, DARS1-AS1, DBH-AS1, DBX2-AS1, DCAF12-AS1, DCHS1-AS1, DCHS2-AS1, DCST1-AS1, DCTN1-AS1, DCUN1D2-AS, DDC-AS1, DDIT4-AS1, DDIT4L-AS1, DDN-AS1, DDX11-AS1, DDX25-AS1, DDX39B-AS1, DDX59-AS1, DENND1A-AS1, DENND2B-AS1, DENND3-AS1, DENND5B-AS1,
DENND6A-AS1, DEPDC1-AS1, DEPDC1-AS2, DEPTOR-AS1, DGUOK-AS1, DHDDS-AS1, DHH-AS1, DHRS4-AS1, DHX9-AS1, DIAPH1-AS1, DIAPH1-AS2, DIAPH2-AS1, DIAPH3-AS1, DIAPH3-AS2, DICER1-AS1, DIO2-AS1, DIP2C-AS1, DIP2C-AS2, DIP2C-AS3, DIS3L-AS1, DKK2-AS1, DKK2-AS2, DLEU1-AS1, DLEU7-AS1, DLG1-AS1,
DLG2-AS1, DLG2-AS2, DLG3-AS1, DLG5-AS1, DLGAP1-AS1, DLGAP1-AS2, DLGAP1-AS3, DLGAP1-AS4, DLGAP1-AS5, DLGAP1-AS6, DLGAP2-AS1, DLGAP4-AS1, DLX1-AS1, DLX6-AS1, DM1-AS, DMD-AS3, DMP1-AS1, DMTF1-AS1, DNAAF3-AS1, DNAH17-AS1, DNAH5-AS1, DNAH5-AS2, DNAH8-AS1, DNAJB8-AS1, DNAJC18-AS1,
DNAJC21-AS1, DNAJC27-AS1, DNAJC6-AS1, DNAJC9-AS1, DNMBP-AS1, DNMT3L-AS1, DNPEP-AS1, DOCK1-AS1, DOCK4-AS1, DOCK6-AS1, DOCK8-AS1, DOCK8-AS2, DOCK9-AS1, DOT1L-AS1, DPH1-AS1, DPP10-AS1, DPP10-AS2, DPP10-AS3, DPP6-AS1, DPP9-AS1, DPYD-AS1, DPYD-AS2, DRAM1-AS1, DSCAM-AS1, DSEL-AS1,
DSG1-AS1, DSG2-AS1, DSP-AS1, DST-AS1, DTD1-AS1, DTHD1-AS1, DTNA-AS1, DTNB-AS1, DTNBP1-AS1, DUT-AS1, DYM-AS1, DYNLRB2-AS1, DYRK3-AS1, EAF1-AS1, EBF3-AS1, ECE1-AS1, ECI1-AS1, EDNRB-AS1, EDRF1-AS1, EEF1A1-AS1, EFCAB10-AS1, EFCAB14-AS1, EFCAB2-AS1, EFCAB6-AS1, EFHD2-AS1,
EFNA5-AS1, EGFLAM-AS1, EGFLAM-AS2, EGFLAM-AS3, EGFLAM-AS4, EGFLAM-AS5, EGFLAM-AS6, EGFLAM-AS7, EGFR-AS1, EGLN3-AS1, EGR3-AS1, EHBP1-AS1, EHD4-AS1, EHHADH-AS1, EHMT2-AS1, EIF1AX-AS1, EIF2AK3-AS1, ELAVL4-AS1, ELF3-AS1, ELFN1-AS1, ELFN2-AS1, ELMO1-AS1, ELN-AS1, ELOA-AS1, ELOVL2-AS1,
ELOVL6-AS1, ELP4-AS1, EMB-AS1, EMC1-AS1, EMC3-AS1, EMCN-AS1, EML2-AS1, EML4-AS1, EML6-AS1, ENAM-AS1, ENHO-AS1, ENO1-AS1, ENOX1-AS1, ENOX1-AS2, ENOX2-AS1, ENTPD1-AS1, ENTPD3-AS1, EP300-AS1, EPB41L1-AS1, EPB41L3-AS1, EPB41L4A-AS1, EPB41L4A-AS2, EPB41L4A-AS3, EPC1-AS1, EPC1-AS2,
EPCIP-AS1, EPHA1-AS1, EPHA2-AS1, EPHA5-AS1, EPHA5-AS2, EPN2-AS1, EPS15-AS1, ERAP1-AS1, ERC1-AS1, ERC2-AS1, ERCC6L2-AS1, ERCC8-AS1, EREG-AS1, ERICH3-AS1, ERICH6-AS1, ESAM-AS1, ETS1-AS1, ETS2-AS1, ETV5-AS1, ETV7-AS1, EVA1A-AS, EVL-AS1, EVX1-AS, EXOC1-AS1, EXOC1L-AS1,
EXOC3-AS1, EXOSC10-AS1, EXTL3-AS1, EYA2-AS1, EYA4-AS2, EZR-AS1, F10-AS1, F10-AS2, F11-AS1, F2R-AS1, FABP6-AS1, FAF1-AS1, FAM131B-AS1, FAM131B-AS2, FAM135A-AS1, FAM13A-AS1, FAM13B-AS1, FAM153A-AS1, FAM167A-AS1, FAM168A-AS1, FAM169A-AS1, FAM170B-AS1, FAM171A1-AS1, FAM171B-AS1, FAM181A-AS1,
FAM222A-AS1, FAM3D-AS1, FAM53B-AS1, FAM78B-AS1, FANK1-AS1, FAR2-AS1, FARP1-AS1, FARS2-AS1, FARSA-AS1, FAS-AS1, FBXL17-AS1, FBXL19-AS1, FBXL7-AS1, FBXL7-AS2, FBXO16-AS1, FBXO34-AS1, FBXW7-AS1, FCHO1-AS1, FCRL3-AS1, FER-AS1, FER-AS2, FER1L6-AS1, FER1L6-AS2, FEZF1-AS1, FGD5-AS1,
FGF10-AS1, FGF12-AS1, FGF12-AS2, FGF12-AS3, FGF13-AS1, FGF14-AS1, FGF14-AS2, FGFBP3-AS1, FGL1-AS1, FHAD1-AS1, FHDC1-AS1, FIBCD1-AS1, FILIP1-AS1, FIP1L1-AS1, FKBP14-AS1, FKBP8-AS1, FKTN-AS1, FLNB-AS1, FLNC-AS1, FLRT2-AS1, FLVCR2-AS1, FLYWCH1-AS1, FMNL1-AS1, FMO1-AS1, FMR1-AS1,
FNDC1-AS1, FOCAD-AS1, FOLR1-AS1, FOS-AS1, FOSL2-AS1, FOXC2-AS1, FOXD1-AS1, FOXD3-AS1, FOXF2-DT, FOXG1-AS1, FOXK2-AS1, FOXN3-AS1, FOXN3-AS2, FOXN3-AS3, FOXN3-AS4, FOXO6-AS1, FOXP1-AS1, FOXP4-AS1, FRAS1-AS1, FREM2-AS1, FRMD3-AS1, FRMD4A-AS1, FRMD4A-AS2, FRMD4A-AS3, FRMD6-AS1,
FRMD6-AS2, FRMPD3-AS1, FRMPD4-AS1, FRY-AS1, FSIP2-AS1, FSTL4-AS1, FSTL4-AS2, FSTL4-AS3, FSTL5-AS1, FTCD-AS1, FUT8-AS1, FXYD6-AS1, FZD10-AS1, G2E3-AS1, GABARAPL1-AS1, GABPB1-AS1, GABRA2-AS1, GABRA3-AS1, GABRA4-AS1, GABRA6-AS1, GABRG3-AS1, GABRG3-AS2, GAD1-AS1, GAK-AS1, GAL3ST2-AS1,
GALM-AS1, GALNT13-AS1, GALNT16-AS1, GALNT18-AS1, GALNT7-AS1, GALNT9-AS1, GALNTL6-AS1, GALNTL6-AS2, GALNTL6-AS3, GAPDH-AS1, GAS5-AS1, GAS6-AS1, GAS8-AS1, GASK1B-AS1, GATA2-AS1, GATA3-AS1, GATA6-AS1, GATA6-AS2, GATB-AS1, GBA3-AS1, GBX2-AS1, GCC2-AS1, GCLC-AS1, GCSAML-AS1, GDF5-AS1,
GDNF-AS1, GEMIN7-AS1, GET4-AS1, GFOD1-AS1, GJD3-AS1, GJD4-AS1, GK-AS1, GLIPR1-AS1, GLIS2-AS1, GLIS3-AS1, GLIS3-AS2, GLYATL1-AS1, GLYCTK-AS1, GNA14-AS1, GNAS-AS1, GNG12-AS1, GOLGA4-AS1, GOLGA6L9-OT1, GORAB-AS1, GP6-AS1, GPA33-AS1, GPAT4-AS1, GPC1-AS1, GPC3-AS1, GPC5-AS1,
GPC5-AS2, GPC6-AS1, GPC6-AS2, GPM6A-AS1, GPN2-AS1, GPR158-AS1, GPR50-AS1, GPR55-AS1, GPR84-AS1, GPRC5D-AS1, GPRIN3-AS1, GRAMD1A-AS1, GRAMD2B-AS1, GRAPL-AS1, GREB1L-AS1, GREM1-AS1, GRHL3-AS1, GRID1-AS1, GRID1-AS2, GRID2-AS1, GRIK1-AS1, GRIK1-AS2, GRIK1-AS3, GRK3-AS1, GRK4-AS1,
GRK5-AS1, GRM3-AS1, GRM5-AS1, GRM7-AS1, GRM7-AS2, GRM7-AS3, GRM8-AS1, GRPEL2-AS1, GRSF1-AS1, GRTP1-AS1, GSE1-AS1, GSN-AS1, GSTCD-AS1, GSTT1-AS1, GTF2A1-AS1, GTF2I-AS1, GTF3C2-AS1, GTF3C2-AS2, GUCY2C-AS1, GYG2-AS1, GZMH-AS1, GZMK-AS1, H1-10-AS1, H2BC6-AS1, H3Y2-AS1,
HAND2-AS1, HAS2-AS1, HCFC1-AS1, HCN4-AS1, HDAC11-AS1, HDAC2-AS2, HDAC3-AS1, HDAC4-AS1, HDAC4-AS2, HDAC4-AS3, HDAC9-AS1, HDHD5-AS1, HDLBP-AS1, HEATR3-AS1, HECTD2-AS1, HECW2-AS1, HELZ-AS1, HERC5-AS1, HERC6-AS1, HERPUD2-AS1, HEXA-AS1, HEXB-AS1, HEXIM2-AS1, HEXIM2-AS2, HEY2-AS1,
HFE-AS1, HHATL-AS1, HHIP-AS1, HID1-AS1, HIF1A-AS1, HIF1A-AS2, HIPK1-AS1, HLA-DQA1-AS1, HLA-DQB1-AS1, HLA-F-AS1, HLCS-AS1, HLF-AS1, HLTF-AS1, HLX-AS1, HM13-AS1, HMGA2-AS1, HMGA2-AS2, HMGN3-AS1, HMMR-AS1, HMX1-AS1, HNF1A-AS1, HNF4A-AS1, HNRNPK-AS1, HNRNPLL-AS1, HOMER3-AS1,
HOPX-AS1, HORMAD2-AS1, HOXA-AS2, HOXA-AS3, HOXA10-AS, HOXA11-AS, HOXB-AS1, HOXB-AS2, HOXB-AS3, HOXB-AS4, HOXC-AS1, HOXC-AS2, HOXC-AS3, HOXC13-AS, HOXD-AS2, HPGD-AS2, HPN-AS1, HPS1-AS1, HPSE-AS1, HRG-AS1, HS3ST1-AS1, HS6ST2-AS1, HSD11B1-AS1, HSD17B1-AS1, HSD17B2-AS1,
HSD17B3-AS1, HSDL2-AS1, HSH2D-AS1, HSPA12A-AS1, HSPA2-AS1, HSPA9-AS1, HSPB8-AS1, HTR2A-AS1, HTR3E-AS1, HTR5A-AS1, HTRA1-AS1, HTRA3-AS1, HTT-AS, HUNK-AS1, HYDIN-AS1, HYI-AS1, HYOU1-AS1, ICA1-AS1, ICAM4-AS1, ID2-AS1, IDH1-AS1, IDI2-AS1, IER2-AS1, IER3-AS1, IER5L-AS1,
IFITM3-AS1, IFNG-AS1, IFT70A-AS1, IFT74-AS1, IGBP1-AS1, IGBP1-AS2, IGF1R-AS2, IGF2-AS, IGF2BP2-AS1, IGFBP-AS1, IGFBP7-AS1, IGFL2-AS1, IGSF11-AS1, IGSF21-AS1, IGSF22-AS1, IKBKE-AS1, IL12A-AS1, IL12B-AS1, IL1R1-AS1, IL20RB-AS1, IL21-AS1, IL21R-AS1, IL2RA-AS1, IL2RB-AS1, IL3-AS1,
IL4-AS1, IL6-AS1, IL6R-AS1, IL7R-AS1, ILRUN-AS1, ILVBL-AS1, IMPA2-AS1, ING5-AS1, INHBA-AS1, INKA2-AS1, INO80-AS1, INO80D-AS1, INPP4B-AS1, INPP4B-AS2, INPP5B-AS1, INSYN1-AS1, INTS12-AS1, INTS6-AS1, INTS6L-AS1, INTS9-AS1, IPO9-AS1, IQCA1-AS1, IQCC-AS1, IQCF5-AS1, IQCH-AS1,
IQCJ-SCHIP1-AS1, IQCK-AS1, IQCM-AS1, IQGAP2-AS1, IQSEC3-AS1, IQSEC3-AS2, IQSEC3-AS3, IRAG1-AS1, IRS4-AS1, IRX1-AS1, IRX2-AS1, IRX3-AS1, IRX4-AS1, ISLR2-AS1, ISM1-AS1, ISOC1-AS1, ITCH-AS1, ITFG1-AS1, ITFG1-AS2, ITFG2-AS1, ITGA1-AS1, ITGA2-AS1, ITGA2-AS2, ITGA6-AS1, ITGA9-AS1,
ITGAE-AS1, ITGAL-AS1, ITGB2-AS1, ITGB5-AS1, ITGB8-AS1, ITIH4-AS1, ITPK1-AS1, ITPKB-AS1, ITPR2-AS2, ITPR3-AS1, ITPRIP-AS1, ITPRIPL2-AS1, JADE2-AS1, JAKMIP1-AS1, JAKMIP2-AS1, JAKMIP3-AS1, JARID2-AS1, JAZF1-AS1, JDP2-AS1, JMJD1C-AS1, JMJD1C-AS2, JRKL-AS1, KANK1-AS1, KANSL1-AS1, KANSL1L-AS1,
KAT6A-AS1, KAZN-AS1, KBTBD11-AS1, KCNA6-AS1, KCNAB1-AS1, KCNAB1-AS2, KCNB2-AS1, KCND3-AS1, KCNH7-AS1, KCNIP1-AS1, KCNIP1-AS2, KCNIP2-AS1, KCNIP4-AS1, KCNIP4-AS2, KCNIP4-AS3, KCNJ2-AS1, KCNJ5-AS1, KCNJ6-AS1, KCNJ8-AS1, KCNK10-AS1, KCNK15-AS1, KCNMA1-AS1, KCNMA1-AS2, KCNMA1-AS3, KCNMB2-AS1,
KCNN2-AS1, KCNQ1-AS1, KCNQ2-AS1, KCNQ5-AS1, KCTD14-AS2, KCTD21-AS1, KDM4A-AS1, KDR-AS1, KHDC1-AS1, KIAA1191-AS1, KIAA1614-AS1, KIAA1671-AS1, KIAA2012-AS1, KIF1C-AS1, KIF23-AS1, KIF25-AS1, KIF26B-AS1, KIF26B-AS2, KIF26B-AS3, KIF3A-AS1, KIF5C-AS1, KIF9-AS1, KIFAP3-AS1, KIRREL3-AS1, KIRREL3-AS2,
KIRREL3-AS3, KIRREL3-AS4, KIZ-AS1, KLC1-AS1, KLC2-AS1, KLC2-AS2, KLC4-AS1, KLF16-AS1, KLF3-AS1, KLF3-AS2, KLHL14-AS1, KLHL30-AS1, KLHL6-AS1, KLRK1-AS1, KMT2E-AS1, KRABD1-AS1, KRT10-AS1, KRT7-AS, KRT73-AS1, KRT83-AS1, KRT84-AS1, KRT86-AS1, KRT86-AS2, KRTAP5-AS1, KTN1-AS1,
KXD1-AS1, L1CAM-AS1, L3MBTL2-AS1, L3MBTL4-AS1, LACTB2-AS1, LAMA4-AS1, LAMA5-AS1, LAMC1-AS1, LAMP5-AS1, LAMTOR5-AS1, LANCL1-AS1, LARGE-AS1, LARGE1-AS1, LARGE1-AS2, LARS2-AS1, LATS2-AS1, LBX1-AS1, LBX2-AS1, LCMT1-AS1, LCMT1-AS2, LCT-AS1, LDB2-AS1, LDLR-AS1, LDLRAD4-AS1, LDLRAD4-AS2,
LDLRAD4-AS3, LEF1-AS1, LEMD1-AS1, LENG8-AS1, LGALS8-AS1, LGI2-AS1, LGR4-AS1, LHFPL3-AS1, LHX2-AS1, LHX4-AS1, LHX5-AS1, LHX8-AS1, LIF-AS1, LIF-AS2, LIFR-AS1, LIG1-AS1, LILRB1-AS1, LIM2-AS1, LIMCH1-AS1, LIMCH1-AS2, LIMD1-AS1, LIMS1-AS1, LIN28B-AS1, LINGO1-AS1, LINGO1-AS2,
LIPC-AS1, LIPE-AS1, LIPT2-AS1, LIX1-AS1, LIX1L-AS1, LMCD1-AS1, LMF1-AS1, LMLN-AS1, LMNTD2-AS1, LMO7-AS1, LMOD1-AS1, LMX1A-AS1, LMX1A-AS2, LNX1-AS1, LNX1-AS2, LOXL1-AS1, LOXL2-AS1, LPCAT1-AS1, LPGAT1-AS1, LPIN2-AS1, LPIN2-AS2, LPP-AS1, LPP-AS2, LRBA-AS1, LRP1-AS,
LRP11-AS1, LRP4-AS1, LRRC14B-AS1, LRRC2-AS1, LRRC32-AS1, LRRC37A2-AS1, LRRC3B-AS1, LRRC52-AS1, LRRC59-AS1, LRRC7-AS1, LRRK1-AS1, LRRN2-AS1, LRRTM4-AS1, LSAMP-AS1, LURAP1L-AS1, LY6G5C-AS1, LY6S-AS1, LY86-AS1, LYPLAL1-AS1, LYRM4-AS1, LYRM9-AS1, LZTS1-AS1, MACC1-AS1, MACROD2-AS1, MADCAM1-AS1,
MADD-AS1, MAFA-AS1, MAFG-AS1, MAGEA4-AS1, MAGEA8-AS1, MAGEB17-AS1, MAGI1-AS1, MAGI2-AS1, MAGI2-AS2, MAGI2-AS3, MAL-AS1, MAL2-AS1, MALRD1-AS1, MALT1-AS1, MAMDC2-AS1, MAML3-AS1, MAML3-AS2, MAN2A2-AS1, MAP1B-AS1, MAP2K6-AS1, MAP2K7-AS1, MAP3K1-AS1, MAP3K14-AS1, MAP3K20-AS1, MAP3K4-AS1,
MAP3K5-AS1, MAP3K5-AS2, MAP4K1-AS1, MAP6-AS1, MAP7-AS1, MAP9-AS1, MAPK10-AS1, MAPK8IP3-AS1, MAPKAPK5-AS1, MAPRE3-AS1, MAPT-AS1, MARCHF1-AS1, MARCHF10-AS1, MARCHF11-AS1, MARCHF4-AS1, MARCO-AS1, MAST3-AS1, MAST4-AS1, MATN1-AS1, MAX-AS1, MBNL1-AS1, MBP-AS1, MBP-AS2, MCC-AS1, MCC-AS2,
MCCC1-AS1, MCF2L-AS1, MCFD2-AS1, MCHR2-AS1, MCIDAS-AS1, MCM3AP-AS1, MCM8-AS1, MCPH1-AS1, MCTP1-AS1, MCTP1-AS2, MCTP1-AS3, MCUB-AS1, MDC1-AS1, MDN1-AS1, ME3-AS1, MECOM-AS1, MED4-AS1, MED8-AS1, MEF2C-AS1, MEF2C-AS2, MEIKIN-AS1, MEIS1-AS2, MEIS1-AS3, MELTF-AS1, MEPE-AS1,
MFAP3L-AS1, MFSD12-AS1, MGAT3-AS1, MGRN1-AS1, MIA2-AS1, MICA-AS1, MICAL2-AS1, MID1IP1-AS1, MIDEAS-AS1, MIER3-AS1, MIF-AS1, MIS18A-AS1, MKLN1-AS, MKNK1-AS1, MKX-AS1, MLIP-AS1, MME-AS1, MMEL1-AS1, MMP2-AS1, MMP20-AS1, MMP25-AS1, MMRN1-AS1, MNX1-AS1, MNX1-AS2, MOB1B-AS1,
MON2-AS1, MORC1-AS1, MORC2-AS1, MORF4L2-AS1, MPDU1-AS1, MPPED2-AS1, MPRIP-AS1, MRAP-AS1, MRFAP1-AS1, MRGPRF-AS1, MRGPRG-AS1, MRM3-AS1, MRPL1-AS1, MRPL20-AS1, MRPL23-AS1, MRPS9-AS1, MRPS9-AS2, MRTFA-AS1, MRTFA-AS2, MSANTD2-AS1, MSC-AS1, MSI2-AS1, MSRB3-AS1, MTHFD2L-AS1, MTMR9-AS1,
MTOR-AS1, MTREX-AS1, MTTP-AS1, MTUS2-AS1, MTUS2-AS2, MUC12-AS1, MUC5B-AS1, MX1-AS1, MYADM-AS1, MYADM-AS2, MYB-AS1, MYCBP2-AS1, MYCBP2-AS2, MYCL-AS1, MYG1-AS1, MYL12-AS1, MYL6B-AS1, MYLK-AS1, MYO16-AS1, MYO16-AS2, MYO18B-AS1, MYO1B-AS1, MYO1D-AS1, MYO3B-AS1, MYO7B-AS1,
MYO9A-AS1, MYOCD-AS1, MYOM3-AS1, MYOSLID-AS1, MYOZ2-AS1, MYOZ3-AS1, MYRF-AS1, MYT1L-AS1, MYT1L-AS2, MZF1-AS1, NAALADL2-AS1, NAALADL2-AS2, NAALADL2-AS3, NACC1-AS1, NADK2-AS1, NAF1-AS1, NAGPA-AS1, NAIP-AS1, NALCN-AS1, NAMPT-AS1, NAPA-AS1, NARF-AS1, NARF-AS2, NARS2-AS1, NAV2-AS1,
NAV2-AS2, NAV2-AS3, NAV2-AS4, NAV2-AS5, NAV3-AS1, NAXD-AS1, NCAM1-AS1, NCAM1-AS2, NCBP2-AS1, NCF4-AS1, NCK2-AS1, NCKAP5-AS1, NCKAP5-AS2, NCOA7-AS1, NCOR2-AS1, NDFIP2-AS1, NDNF-AS1, NDP-AS1, NDST1-AS1, NDST3-AS1, NDUFB2-AS1, NDUFS7-AS1, NDUFV2-AS1, NEBL-AS1, NECTIN1-AS1,
NECTIN3-AS1, NECTIN4-AS1, NEDD4L-AS1, NEIL1-AS1, NEIL3-AS1, NEK11-AS1, NELL1-AS1, NELL1-AS2, NEPRO-AS1, NEURL1-AS1, NEUROG2-AS1, NEXN-AS1, NFATC2IP-AS1, NFIA-AS1, NFIA-AS2, NFIB-AS1, NFIX-AS1, NFKB1-AS1, NFKB1-AS2, NFYC-AS1, NGF-AS1, NGFR-AS1, NHS-AS1, NHSL1-AS1, NIFK-AS1,
NINJ2-AS1, NIPAL2-AS1, NKD1-AS1, NKX2-1-AS1, NKX2-2-AS1, NLGN1-AS1, NLGN4Y-AS1, NMBR-AS1, NMU-AS1, NNT-AS1, NOL4L-AS1, NOP14-AS1, NOP53-AS1, NPAS2-AS1, NPHP3-AS1, NPNT-AS1, NPPA-AS1, NPSR1-AS1, NPY2R-AS1, NQO1-AS1, NQO2-AS1, NR2F1-AS1, NR2F2-AS1, NR3C2-AS1, NREP-AS1,
NRG2-AS1, NRG3-AS1, NRGN-AS1, NRP2-AS1, NRSN2-AS1, NRXN2-AS1, NRXN3-AS1, NRXN3-AS2, NRXN3-AS3, NSG2-AS1, NSUN7-AS1, NTM-AS1, NTM-AS2, NTM-AS3, NTM-AS4, NTRK3-AS1, NTSR1-AS1, NUCB1-AS1, NUMA1-AS1, NUP153-AS1, NUP214-AS1, NUTM2A-AS1, NUTM2B-AS1, NXN-AS1, NXT1-AS1,
OBI1-AS1, OBSCN-AS1, OBSCN-AS2, OCIAD1-AS1, ODF2-AS1, OGFR-AS1, OIP5-AS1, OOEP-AS1, OPA1-AS1, OR2A1-AS1, OR2W1-AS1, OS9-AS1, OSBPL10-AS1, OSGEPL1-AS1, OSTM1-AS1, OSTN-AS1, OTP-AS1, OTUD6B-AS1, OTX2-AS1, OVCH1-AS1, OVOL1-AS1, OXCT1-AS1, OXCT1-AS2, OXR1-AS1, P3H2-AS1,
P4HA2-AS1, P4HA3-AS1, P4HB-AS1, PABPC1L2B-AS1, PABPC4-AS1, PABPC5-AS1, PACRG-AS1, PACRG-AS2, PACRG-AS3, PAK4-AS1, PAK6-AS1, PALB2-AS1, PALLD-AS1, PALM2AKAP2-AS1, PAM-AS1, PAN3-AS1, PANK1-AS1, PANK2-AS1, PAPLN-AS1, PAPLN-AS2, PAPPA-AS1, PAPPA-AS2, PAPSS1-AS1, PAQR9-AS1, PARD6G-AS1,
PARM1-AS1, PARP11-AS1, PARP8-AS1, PAX6-AS1, PAX8-AS1, PAXBP1-AS1, PAXIP1-AS2, PBX1-AS1, PBX4-AS1, PCBP1-AS1, PCBP3-AS1, PCCA-AS1, PCDH7-AS1, PCDH9-AS1, PCDH9-AS2, PCDH9-AS3, PCDH9-AS4, PCDHA-AS1, PCDHA-AS2, PCDHB-AS1, PCDHB1-AS1, PCED1B-AS1, PCF11-AS1, PCGF3-AS1, PCGF3-AS2,
PCNA-AS1, PCOLCE-AS1, PCSK6-AS1, PCYT1B-AS1, PDC-AS1, PDCD4-AS1, PDE11A-AS1, PDE2A-AS1, PDE2A-AS2, PDE3A-AS1, PDE4B-AS1, PDE4D-AS1, PDE4D-AS2, PDE6B-AS1, PDE6B-AS2, PDE7B-AS1, PDE9A-AS1, PDILT-AS1, PDK2-AS1, PDK4-AS1, PDLIM7-AS1, PDYN-AS1, PDZD2-AS1, PDZD2-AS2, PDZRN3-AS1,
PDZRN4-AS1, PEA15-AS1, PEBP4-AS1, PEF1-AS1, PEG3-AS1, PELO-AS1, PENK-AS1, PES1-AS1, PEX5L-AS1, PEX5L-AS2, PFKFB3-AS1, PFN2-AS1, PGCKA1-AS1, PGM5-AS1, PGM5P3-AS1, PGM5P4-AS1, PGR-AS1, PHACTR2-AS1, PHACTR3-AS1, PHC2-AS1, PHKA1-AS1, PHKA2-AS1, PHLDA1-AS1, PHOX2B-AS1, PIEZO1-AS1,
PIGO-AS1, PIK3CD-AS1, PIK3CD-AS2, PINK1-AS, PITPNA-AS1, PITPNM2-AS1, PITRM1-AS1, PITX1-AS1, PIWIL4-AS1, PKD1-AS1, PKD1L1-AS1, PKIA-AS1, PKN2-AS1, PKNOX2-AS1, PKP4-AS1, PLA2G4C-AS1, PLA2G4E-AS1, PLAC1-AS1, PLBD1-AS1, PLBD1-AS2, PLCB2-AS1, PLCE1-AS1, PLCE1-AS2, PLCG1-AS1, PLCH1-AS1,
PLCH1-AS2, PLCL2-AS1, PLCXD2-AS1, PLCXD3-AS1, PLD5-AS1, PLEKHM2-AS1, PLIN3-AS1, PLPPR5-AS1, PLS1-AS1, PLS3-AS1, PLSCR5-AS1, PLXDC2-AS1, PLXNA4-AS1, PLXNA4-AS2, PLXNB3-AS1, PLXNC1-AS1, PM20D1-AS1, PMM2-AS1, PNISR-AS1, PNN-AS1, POC1B-AS1, POLA1-AS1, POLH-AS1, POLK-AS1, POLR2F-AS1,
POMGNT2-AS1, POPDC1-AS1, POT1-AS1, POTEF-AS1, POTEH-AS1, POU2F3-AS1, POU6F2-AS1, POU6F2-AS2, PPARGC1A-AS1, PPARGC1A-AS2, PPEF1-AS1, PPEF2-AS1, PPFIA2-AS1, PPFIA2-AS2, PPIC-AS1, PPM1F-AS1, PPP1R12A-AS1, PPP1R12A-AS2, PPP1R14B-AS1, PPP1R15B-AS1, PPP1R26-AS1, PPP1R35-AS1, PPP1R3B-AS1, PPP1R9A-AS1, PPP2R1A-AS1,
PPP2R2B-AS2, PPP3CB-AS1, PPP3R1-AS1, PPP4R1-AS1, PPP5C-AS1, PRAME-AS, PRC1-AS1, PRDM4-AS1, PRDM6-AS1, PRDM8-AS1, PRDM9-AS1, PRDM9-AS2, PRDX6-AS1, PREP-AS1, PRICKLE1-AS1, PRICKLE2-AS1, PRICKLE2-AS2, PRICKLE2-AS3, PRKAA1-AS1, PRKAB1-AS1, PRKAG2-AS1, PRKAG2-AS2, PRKAR1B-AS1, PRKAR1B-AS2, PRKAR2A-AS1,
PRKAR2B-AS1, PRKCA-AS1, PRKCE-AS1, PRKCE-AS2, PRKCH-AS1, PRKCH-AS2, PRKCQ-AS1, PRKCZ-AS1, PRKG1-AS1, PRKG2-AS1, PRKG2-AS2, PRKX-AS1, PRMT5-AS1, PROSER2-AS1, PROX1-AS1, PRPF31-AS1, PRR11-AS1, PRR29-AS1, PRR7-AS1, PRRT3-AS1, PRRX2-AS1, PRSS23-AS1, PSD2-AS1, PSD3-AS1, PSG11-AS1,
PSG8-AS1, PSMA3-AS1, PSMB8-AS1, PSMD3-AS1, PSMD6-AS1, PSMD6-AS2, PSMG3-AS1, PSPC1-AS2, PTCHD1-AS, PTENP1-AS, PTGER3-AS1, PTOV1-AS1, PTOV1-AS2, PTPRB-AS1, PTPRC-AS1, PTPRD-AS1, PTPRE-AS1, PTPRG-AS1, PTPRJ-AS1, PTPRK-AS1, PTPRN2-AS1, PTPRN2-AS2, PTPRN2-AS3, PTPRS-AS1, PTPRT-AS1,
PUS1-AS1, PXN-AS1, PYCARD-AS1, PYCR1-AS1, PYDC2-AS1, PYGO2-AS1, QTMAN-AS1, R3HDML-AS1, RAB11B-AS1, RAB12-AS1, RAB27B-AS1, RAB33B-AS1, RAB35-AS1, RAB37-AS1, RAB3C-AS1, RAB4A-AS1, RAB5C-AS1, RAB6C-AS1, RABGAP1L-AS1, RAD21-AS1, RAD51-AS1, RAD51B-AS1, RAET1E-AS1, RAI1-AS1, RALGPS2-AS1,
RALY-AS1, RAMP2-AS1, RAP1GAP2-AS1, RAP1GDS1-AS1, RAP2C-AS1, RAPGEF4-AS1, RARA-AS1, RARB-AS1, RASAL2-AS1, RASGRF2-AS1, RASGRF2-AS2, RASGRP3-AS1, RASSF1-AS1, RASSF8-AS1, RBBP8-AS1, RBM12B-AS1, RBM15-AS1, RBM19-AS1, RBM25-AS1, RBM26-AS1, RBM38-AS1, RBM46-AS1, RBM47-AS1, RBM47-AS2, RBM5-AS1,
RBMS3-AS1, RBMS3-AS2, RBMS3-AS3, RBPJ-AS1, RBPMS-AS1, RCC2-AS1, RCCD1-AS1, RDH10-AS1, REEP5-AS1, REPIN1-AS1, RERE-AS1, RERG-AS1, RETREG1-AS1, REV3L-AS1, RFC1-AS1, RFX2-AS1, RFX2-AS2, RFX4-AS1, RFX5-AS1, RGMB-AS1, RGS2-AS1, RGS3-AS1, RGS5-AS1, RHOBTB2-AS1, RHOQ-AS1,
RHOXF1-AS1, RHPN1-AS1, RIMBP2-AS1, RIPOR3-AS1, RMDN2-AS1, RMI2-AS1, RNASE11-AS1, RNASEH2B-AS1, RNF112-AS1, RNF130-AS1, RNF157-AS1, RNF185-AS1, RNF186-AS1, RNF207-AS1, RNF213-AS1, RNF217-AS1, RNF26-AS1, RNF32-AS1, ROPN1L-AS1, ROR1-AS1, RORA-AS1, RORA-AS2, RORA-AS3, RORA-AS4, RORB-AS1,
RPH3AL-AS1, RPH3AL-AS2, RPH3AL-AS3, RPL26L1-AS1, RPL30-AS1, RPS6KA2-AS1, RPS6KB2-AS1, RRAGAP1-AS1, RRM1-AS1, RTBDN-AS1, RTCA-AS1, RTN4RL1-AS1, RTN4RL1-AS2, RUFY1-AS1, RUNDC3A-AS1, RUNX1-AS1, RUNX1-AS2, RUNX2-AS1, RUNX3-AS1, RUSC1-AS1, RUVBL1-AS1, RXFP1-AS1, RXYLT1-AS1, RYR3-AS1, SACK1A-AS1,
SACK1A-AS2, SACK1C-AS1, SACS-AS1, SALL1-AS1, SAMD12-AS1, SAMD4A-AS1, SAMSN1-AS1, SAP30BP-AS1, SAP30L-AS1, SAPCD1-AS1, SATB1-AS1, SATB2-AS1, SBF2-AS1, SBNO1-AS1, SCAMP1-AS1, SCAND3-AS1, SCEL-AS1, SCFD2-AS1, SCFD2-AS2, SCG3-AS1, SCG5-AS1, SCN1A-AS1, SCOC-AS1, SCP2D1-AS1, SCRG1-AS1
